Organism: Homo sapiens
Source: ChEA3, ARCHS4 co-expression library
Content: the 300 genes whose expression follows the factor's most closely across public RNA-seq samples

Co-expressed genes (300):
FAM228B, WTIP, INTU, MCF2L2, CCDC122, CFAP69, ZNF793, TTC7B, ACOT11, PCDHA4, RPAP2, HTN1, FSIP2, KCNB1, SHISA9, ZBTB8B, FAM221A, KCNV1, ZKSCAN7, OLA1P3, TMEM212, CCDC125, SLITRK3, FRK, FBXO15,
ADAMTSL3, GADL1, ODF2L, MIPOL1, ASB3, MAGI2, TIGD1, CA5A, ZNF471, KIAA1328, ZNF713, ZNF37BP, WDPCP, AKR1B15, ZNF382, PKD1L2, KIR3DX1, FGF13, SPATA6L, ASTN2, MPV17L, UNC80, ZNF445, CLN5, EFCAB6,
MYLK3, ADAM32, RPS6KA5, CCDC169, ZNF774, CCDC30, TOGARAM2, CYP46A1, NXNL2, FAM227A, RILPL1, ZNF891, GPR137C, ZNF519, HNRNPA1P54, ABCA9, CCDC144A, ZSCAN30, HELB, TCF23, GSTO2, TRIM73, TSLIG3C, AP4S1, ATP9B,
ASPA, TPH2, GALR1, LINC02210, DMAC2L, TEX9, ORC4, FRRS1L, IGFL4, SLC14A2, LHFPL5, SZRD1, ZDHHC15, RNFT2, EPPIN, CAPS2, ZNF670-ZNF695, HCAR1, TRMT9B, OPRD1, LRRC74B, CATSPERG, CYSLTR1, STK33, CFAP92,
FOXL2NB, EFCAB12, ACBD7, PPP5D1P, SPIRE2, ZNF8, LRRC59, NPFFR1, KIAA2012, RPS6KL1, INO80C, B4GALNT2, TRAPPC3L, GTF2IRD2, CYB5R5, ANKLE1, BCAS4, ZNF506, EFHC1, SLC35E3, XKR4, KIF6, MGAT4C, WFDC1, RASEF,
ZNF556, SPTLC3, WDR17, TMC2, MBD5, TMEM182, APH1A, SCAI, TCAF2, ZNF37A, POU5F2, REXO1L1P, ZNF562, ATCAY, ATXN3, GRM7, LRRC57, GTF2IP7, SRD5A1, OR7D2, SZT2, TMEM266, ZBTB8A, ZNF785, NOS1,
MYT1L, C2CD3, CROCCP3, NEDD4, MORN3, AGO3, PEAK1, KCNJ5, CHRNA7, CFAP54, ADGRD2, TCTN1, ZNF26, WHAMMP3, EFCAB3, ZNF431, PSPN, HERC2P8, ANKRD36, LDHAL6CP, HERC2P5, ZNF333, SEC61A1, CCDC90B, OPHN1,
NRXN3, SLC9A4, FBXL2, GLIPR1L2, SULT1B1, F2RL3, DISP2, ZFP14, CYP27C1, ISY1-RAB43, ZDHHC5, SLC2A11, SLC27A5, CFAP221, ARHGEF9, MAS1, WDR1, NBEA, CATSPER2, TLCD2, ZNF667, MYORG, CCDC144BP, ZNF383, TRIM72,
ATP1A4, EPB41L4A, CNKSR3, CSPG4P12, ZNF716, RAB1B, C5AR2, PCDHGA8, HINFP, ZNF674, TFAP4, P4HB, GRAMD4P3, PDCD6IPP2, POLR2J3, NUGGC, SLC7A14, DNAL1, U2AF2, EYS, ARL10, HTRA4, APOL4, SLFN12L, GNRHR2,
SLC27A1, KALRN, DRC8, SLC22A25, CDH18, AP3B2, GK5, PCDHA9, HYKK, HECW1, HDGF, POTEC, DELEC1, SFT2D2, EIF4G1, TCEANC2, RER1, ZNF665, METTL21A, RAD23B, CDKL5, XKR9, CPT1C, BLOC1S6, EIF5A,
DRAXIN, GABPB2, PLEKHA5, PLEKHD1, OPA3, SCAND2P, SBSPON, ADCY2, PDZD7, PDE11A, FAM120A, RGPD5, ZNF19, PLA2G4C, DDHD1, GLB1L3, SVOP, RAB35, SUZ12P1, BTF3, DCDC1, PCDHB1, SGSM1, PCDHGA6, SLC24A4,
TRAPPC2, CFAP74, PES1, MRPS17P1, ANKS1B, CACNA1A, PAAF1, NEGR1, PRR19, SLC26A8, MAB21L3, PPIAL4G, SPINK9, PDE4C, TMEM192, DPY19L2P2, KCTD19, CA5B, CRYBB2P1, TBC1D32, MOGAT3, PTCHD1, RIMS2, ATP10B, PCDHA10

Transcription factor: L3MBTL1 (L3MBTL histone methyl-lysine binding protein 1)
